Organism: Mus musculus
Source: MSigDB 2026.2.Mm, GO biological process

Members (254):
Gigyf2, Cables1, Tbx2, Stxbp4, Ccna1, Ctdsp2, Rptor, Lsm11, Psme1, Mir26a-1, Plk3, Dgkz, Pbrm1, Cdc25a, Smarcb1, Gsk3b, Ccnd1, E2f3, Usp26, Brd7, Apex1, Trim71, Bcl7c, Gpnmb, Cdk7,
Ctdspl, Egfr, Cdkn2b, Cdk2ap2, Cacul1, Tjp3, Nasp, Dact1, Crebbp, Ccne2, E2f5, Prmt2, Fhl1, Apc, Abcg2, Myo16, Ppp2r3d, Stil, Tcf19, Fbxo31, Ppp3ca, Ctdsp1, Ccno, Psme2, Lsm10,
Mir26a-2, Adamts1, Men1, E2f7, Map3k11, Plcg2, Smarcd3, Crlf3, Tert, Ccl2, Ccnb1, Gpr132, Ezh2, Ankrd17, Klf11, Myb, Id4, Cul4b, Tfdp1, Zc3h12d, Csf1r, Sass6, Lats1, Smarca2, Anxa1,
Fam107a, Ube2e2, Dpf2, Rps27l, Mtbp, Ccnh, Rcc1, Trp63, Dpf1, Smarce1, Dlg1, Spdya, Plpp2, Atp2b4, Cdkn1b, Acvr1b, Btn2a2, Psme3, Senp2, Cdk2, E2f1, Phf10, Ccng2, Pias1, Plk2,
Cdkn2d, Eif4e, Smarca4, Gas1, Plcb1, Myc, Eif4ebp1, Mdm2, Ccni, Rbl2, Cacnb4, Rbl1, Cpap, Cpsf3, Apbb1, Plk5, Slfn1, Actl6b, Cdkn1a, Hacd1, Acvr1, Cdk1, Sde2, Hspa8, Akt1,
Ccng1, Bcl2, Mn1, Pkp3, Usp29, Jade1, Cdk4, Arid1a, Pkd2, Aif1, Trex1, Ptpn6, Bid, Dcun1d3, Cirbp, AY074887, Bcl7a, Iqgap3, Klf4, Rassf1, Lats2, Bcl7b, Prkdc, Trim39, Tcf3,
Cul4a, Ak1, Smarcd1, Mlf1, Anp32b, Phf8, Rps6kb1, Paf1, Npat, Tbx1, Id2, Pkd1, Ccnb3, Ccnjl, Ccnd2, Gli1, Rrm2, Ddr2, Smarcd2, Rps6, Pdpn, Arid2, Camk2d, Ecd, Smarcc2,
Rdx, Haspin, Ppp2ca, Mepce, Mir26b, Eif4g1, Cdkn2c, Rfwd3, Susd2, Tcim, Triap1, Actl6a, Wac, Pim2, Kif14, Fbxo7, Cdk6, Appl1, Ccnf, Rb1, Rgcc, Trp53, Kcna5, Smarcc1, Mnat1,
Ccnd3, Cdc73, Pole, Pim1, Kmt2e, Rbbp8, Cdkn1c, Dbf4, Itgb1, Ddx3x, Cdkn2a, Gjc2, Rbx1, Ppp6c, Ccne1, Plrg1, Sox2, Zfp655, Fam83d, Larp7, Taf10, Kank2, Ccnj, Fbxo43, Cyp1a1,
Gm42742, Ccna2, Nfatc1, Rpa2, Appl2, Fbxw7, Actb, Pten, Inhba, Adam17, Mblac1, Tm4sf5, Skp2, Gpr15lg, Ccnb2, Ambra1, Camk2b, Ino80, Camk2g, Camk2a, Muc1, Hinfp, Usp37, Usp38, Stox1,
Fgf10, Dpf3, Rrm1, Rhou

Set: GOBP_CELL_CYCLE_G1_S_PHASE_TRANSITION
cell cycle G1/S phase transition
Exact source: GO:0044843
